Gene list: histone h4 acetylation
Species: Homo sapiens
Database: Harmonizome dataset GO Biological Process Annotations 2015
Description: The modification of histone H4 by the addition of an acetyl group. (Gene Ontology, GO_0043967)
Link: http://amigo.geneontology.org/amigo/term/GO:0043967
Set type: biological process

Genes (49):
JADE1 KAT8 RUVBL1 KAT7 USP22 ELP4 KANSL1 MSL1 IRF4 KMT2A MCRS1 ING3 WDR5 MSL3 BRCA2 TRIM16 ELP3 NCOA1 TCF3 EPC1 KANSL2 ACTL6A MEAF6 MSL2 CHD5
PHF20 KAT2A KANSL3 BRD4 HCFC1 LEF1 TRRAP RUVBL2 ING4 MORF4L1 HAT1 JADE3 APBB1 NAA60 EP300 DMAP1 BRD8 YEATS4 JADE2 OGT NAA50 PER1 EP400 MYOD1
